Organism: Homo sapiens
Source: Harmonizome dataset Pathway Commons Protein-Protein Interactions
Set type: interacting protein
Association: protein-protein associations from low-throughput or high-throughput protein-protein interaction data
Measurement: association by data aggregation

Genes (229):
AAK1, ABL1, ABL2, ACOX3, ACTB, ACTN4, ACVR1, ACVR1B, ACVR2A, ACVR2B, ADAM28, ADAMTSL4, ADCK1, ADK, AFF4, ALDOA, ALPK3, ANAPC5, ANAPC7, ANP32A, ANXA2, AP2A1, AP2B1, AP2M1, ARAF,
ATAD3B, ATF2, ATM, ATP5F1A, ATP5F1B, ATP5F1C, ATR, AURKA, AURKB, AZI2, BAG3, BCR, BLK, BMP2K, BMPR1A, BRAF, BRD3, BTK, C2CD5, CAD, CAMK2A, CAMK2B, CAMK2D, CAMK2G, CAMKK2,
CCDC33, CCNH, CDC42BPA, CDK1, CDK12, CDK2, CDK3, CDK5, CDK7, CDK9, CLK1, CNTF, COQ8A, CSK, CSNK1A1, CSNK1A1L, CSNK1D, CSNK1E, CSNK1G1, CSNK1G2, CSNK1G3, CSNK2A1, CSNK2A2, CSNK2B, DCK,
DCTPP1, DDR1, DOK1, DOK2, DRG1, DYRK1A, EBLN2, EIF2AK1, EIF2AK4, EIF3J, ELK1, EPHA2, EPHA5, EPHA7, EPHB1, EPHB2, EPHB3, EPHB4, EXT2, FER, FES, FGFR1, FGR, FRK, FRYL,
FYN, G3BP1, GAK, GAPVD1, GFPT1, GRAMD1A, GSK3A, GSK3B, HCK, HIPK1, HNF4A, HRNR, HSP90AB1, ICA1, IGF1R, IKBKE, INPPL1, INSR, JAK1, JAK2, KCTD17, KIT, LIMK1, LIMK2, LSM14A,
LYN, MAP2K2, MAP3K11, MAP3K2, MAP3K3, MAP3K4, MAP4K2, MAP4K5, MAPK1, MAPK14, MAPK15, MAPK3, MAPK6, MAPK8, MAPK9, MARK2, MARK3, MARK4, MBP, MELK, MKKS, MLLT1, MNAT1, MTOR, NAGK,
NCK2, NEK11, NEK9, NLK, NQO2, NTRK1, PAK4, PASK, PDE4A, PDHA1, PDPK1, PHKG2, PIK3C2A, PIP4K2C, PKMYT1, PKN1, PKN3, PLK1, PLK4, PRKAA1, PRKAB1, PRKAB2, PRKCA, PRKCB, PRKCD,
PRKCG, PRKCQ, PRKD2, PRKDC, PTK2, PTK2B, PTK6, PTPN18, RIPK2, ROCK2, RPIA, RPS6KA1, RPS6KA2, RPS6KA3, RPS6KA4, RPS6KA6, SACK1A, SEC16A, SGK1, SHC1, SIK2, SIK3, SLK, SNRK, SNRPN,
SPEG, SRC, SRRM2, SSB, SYK, TANK, TAOK1, TAOK3, TBK1, TBKBP1, TEC, TESK2, TGFBR1, TGIF1, TMEM94, TMX1, TNFRSF14, TNIK, TNK1, TNK2, TRIM28, TTN, TUBA1B, TYK2, UBC,
ULK3, VHL, WEE1, YES1

Set: STK16
serine/threonine kinase 16.  (NCBI Entrez Gene Database, 8576)
Link: http://www.ncbi.nlm.nih.gov/gene/8576
